# STK16 (serine/threonine kinase 16)

Organism: Homo sapiens
Source: KEA3, Cheng.KSIN library
Content: kinase-substrate interactions compiled by Cheng and colleagues

Substrates (25):
DRG1, IRF3, NPM1, PRKACA, CTBP1, VHL, PPP1R8, CBL, EIF4H, EEF1D, RUVBL1, RUVBL2, IRF5, SRF, NCBP2, POP7, VAMP3, PSMA6, TRIM28, MAPK1, PFDN5, TRIM24, RAP1A, CHAF1B, RAN
